Organism: Homo sapiens
Source: miEAA, miRPathDB GO Molecular function mature

microRNAs (1):
- hsa-miR-3175

microRNA set: histone demethylase activity (H3-K27 specific)
